Organism: Homo sapiens
Source: Enrichr library Reactome 2022
Set type: genes taking part in a curated pathway
Resource: https://reactome.org/download-data

Genes (131):
ADCY6, GPR83, PTGIR, ADRB1, PRKX, NPSR1, GNB2, GPR176, GNG4, RLN3, ADORA2B, PRKAR1A, GNG13, PTH2, HRH2, GNGT2, CRH, GNG11, CALCR, PTH1R, PRKAR2B, DRD5, PTH2R, ADCYAP1, ADCYAP1R1,
RAMP1, GPHB5, ADCY9, MC2R, HTR6, IAPP, CPAMD8, GPR27, TAAR6, GLP1R, ADM2, SCT, FSHB, POMC, GNGT1, GNAT3, GPR84, GNB1, CYSLTR2, ADRB3, CRHR2, RAMP2, CALCA, GNG5, GNB4,
ADORA2A, GNG3, GLP2R, ADCY7, MC1R, PTRH2, TAAR1, GNAI2, PRKACG, GNG10, RXFP1, PRKCA, RAMP3, RXFP2, TAAR5, DRD1, CHGA, GPR20, VIPR2, CRHR1, C1QTNF1, SCTR, GCG, HTR7, NLRP3,
GHRHR, GNG12, ADRB2, TAAR8, PRKAR1B, GPR15, GPBAR1, ADCY5, HTR4, ADM, GNAZ, ADCY8, INSL3, GPR25, GNG7, GNAI1, GPR39, TSHR, GHRH, PRKAR2A, LHB, AVPR2, GIPR, FSHR, RLN2,
PTGER2, NPS, PTGER4, GNAS, GNAI3, ADCY4, IL6, GPR150, GNG8, GNB5, CREB1, LHCGR, VIPR1, GPHA2, TSHB, CALCB, CALCRL, PRKACB, GPR45, GNG2, GPR32, GNB3, MC3R, ADCY1, MC5R,
PTGDR, ADCY2, TAAR9, PPAN-P2RY11, PTHLH, MC4R

Set: ADORA2B Mediated Anti-Inflammatory Cytokine Production R-HSA-9660821
